Organism: Mus musculus
Source: miEAA, miRWalk GO mature

microRNAs (9):
mmu-miR-297a-5p, mmu-miR-324-3p, mmu-miR-541-5p, mmu-miR-136-5p, mmu-miR-758-3p, mmu-miR-362-5p, mmu-miR-301b-3p, mmu-miR-30e-5p, mmu-miR-190a-5p

microRNA set: GO0015269 calcium activated potassium channel activity
